# 6,7-Dimethyl-2-phenylquinoxaline

Organism: Homo sapiens
Source: DSigDB
Evidence: ChEMBL activity

Targets (4):
- SMN1; SMN2: Potency 5011.9 nM
- ATAD5 (ATPase family AAA domain containing 5): Potency 1635.3 nM
- NPC1 (NPC intracellular cholesterol transporter 1): Potency 1258.9 nM
- RAB9A (RAB9A, member RAS oncogene family): Potency 794.3 nM
